Set: Euteleostomi: Bony vertebrates (part 2 of 3)
Species: Homo sapiens
Database: Enrichr library HomoloGene
Set type: genes grouped by the oldest clade in which they have homologs
Resource: http://www.ncbi.nlm.nih.gov/homologene

Genes, continued:
SEPHS2, TM6SF2, TTC14, CDC26, MSS51, B4GALT3, SHANK3, C1QTNF7, KIAA0586, BRICD5, HMG20B, NUP42, FAM124A, TMEM248, RAB22A, USP13, MANEAL, KDM7A, IRS1, RERG, RIMBP2, SCN4B, PFKFB1, DGAT2, KATNBL1,
SCUBE2, FOXI1, RHO, SEC16A, SBF1, TMEM161A, SLC45A2, SP4, RAB20, HDIP1, XRCC4, HSPB1, TMEM233, SLC37A4, MRPL32, TEKT4, KIF1B, TMEM100, FAM204A, GPR173, MYOF, CPLX3, ELP5, ENPP2, SPTLC3,
FBXO31, PRKAG2, UNK, SUSD5, TRIM39, GRAMD2B, CACNG3, GPR22, MSGN1, FSTL5, ADAMTS2, SETD2, CEP78, RCN1, OFD1, CLDN10, SLC35F2, GAL3ST4, COX17, RPS6KL1, SYP, P2RX5, CDC42BPB, MAL2, PKN1,
C11orf68, CILP2, NPM1, PTPN13, PCARE, NAB1, ELAVL1, MEF2D, PGAP4, PHTF1, IMPDH2, PRR15L, PCDH8, POLR2K, B4GALNT4, LYVE1, CDH7, INSM1, DOCK4, WASHC2A, TSPAN11, GALNT12, DMRT3, MBL2, COLEC12,
FRMD3, SMYD1, ZBTB46, ARMC2, GABRD, OMD, SAMD9, PTGFR, LRP10, PPARD, BCL7A, MTERF4, GPR146, GNPTAB, DCT, LIMCH1, FAM228B, CUZD1, CREB3L1, SOCS4, EGFR, SAMD11, GZMK, PKD2L1, LIMK2,
CCR6, INTS5, PPP1R13B, VEGFC, EMP3, TMF1, CABIN1, ZFP64, PGRMC2, CRYGS, RBM47, KCNE4, ANKRD44, BAG6, SMPDL3A, SYCP1, TMEM59, RAB3A, TGFB2, CACNA2D1, MRPS15, LRRC74A, GABRR3, KCNAB2, EPS15,
RIMS1, TTPA, RHOJ, NIBAN2, SLC16A7, TSPAN14, LARGE1, RECQL4, BAMBI, IRAK1BP1, OPN5, CACNG8, COL11A1, MARVELD1, OBSCN, CILP, LLPH, CABP1, UNC13D, C1QTNF5, NAV1, ELAC1, TRIM8, SCAF8, UNC5A,
SOCS1, CBLN4, DUSP1, NKX6-2, MAP4K4, KCNK3, RTKN2, SIN3B, C5, ADSS2, SLC14A2, RABL2B, TGIF2, LDLR, KIF5A, FGR, SHC1, ANGPTL2, ENSA, MASTL, STK11IP, ING2, XPC, HOXC9, CNTN5,
C4orf54, RPP38, LURAP1, MITF, PDCD7, E2F7, ASTE1, CASS4, ZBTB24, PTK6, DZANK1, LDLRAD3, PITPNM3, RAI2, SEPTIN8, S100A4, HAUS6, FABP1, FEZ1, HYDIN, ARAP3, RNF216, SFXN4, ANKRD9, S1PR1,
IL10, TRIB3, CLDN20, ZNF692, ITFG2, TTC9, SLC5A3, RGPD1, STUM, TIPE3, B3GALT4, LTBP3, SMPX, ANKHD1, AGTR2, MZT1, PLXND1, RNF152, RIMS4, HOXB9, PALLD, YBEY, MAPKAPK5, HP1BP3, THAP9,
HS6ST3, HELB, MEIS2, ARHGEF9, CPLX2, PIP5K1C, FBXW4, FAM89A, AQP11, TFRC, ATF4, SYN1, SLC30A10, MTCL2, SBNO2, SYNE1, CBL, HESX1, CLIC4, PTGIS, C9orf72, THSD7B, ZDHHC5, CLN6, GAREM1,
CPEB1, PFN2, MALRD1, HOXB2, PNKD, LRRIQ1, GGNBP2, STXBP3, NSRP1, NDST4, SFPQ, SOX3, ZMAT3, CRMP1, ITGA9, LARP1B, BAZ1B, RBM38, GDF9, CSRNP2, VANGL2, LACC1, SHISA4, SLC6A15, MYLK,
ATP6AP1, MAP3K8, CLRN3, KCNJ13, SYT4, ADAMTS5, AMN, TMEM134, MSANTD1, SLC25A5, CCDC13, MED12, GALNT6, TLE3, GPR179, SUPT20H, CAPN2, FBXW8, RAB24, PDE6H, BDKRB2, ZNF729, EFNB2, PACSIN3, ADNP,
AHSG, GAPVD1, SH3TC2, STC2, CLCF1, SPAG6, CHERP, VDAC3, GRAMD1B, CCR7, ZNF143, TTLL5, C8B, SFRP5, XRCC1, RBFOX3, CBX6, LUZP2, SLC16A2, LRRC4, POP5, DUSP5, PROKR1, INHA, CREB3L2,
FOXO6, NT5C1B, ZFX, POU3F2, PPIL6, SULT1A1, NOTCH2, FBN3, RADIL, ZNF536, LDLRAP1, CENPP, TSLIG2, ARHGAP24, RNF103, SPATA18, CDR2L, CCDC62, SEC22C, FGF23, PLEK2, COMMD9, GAD2, DIAPH2, CA4,
OLIG3, TMEM141, FBXO15, FZD9, F2, MED26, RIN2, HNRNPDL, SLC44A5, MYLK4, CASP2, PDLIM5, TJP2, GNG8, FHDC1, ESPL1, ITGB8, SNAI3, KDM4C, PRICKLE1, NUP188, GRIP2, TBC1D4, GRID2IP, ADORA1,
APLP2, EGR1, ANKEF1, MIPOL1, JDP2, FOXF1, KIF15, BEND4, FBXO30, GLS2, BTBD6, MEAF6, RASSF10, HECA, ATP6V0E2, RGPD3, CCR4, PEX26, KRT17, ESAM, MRTFA, BRD9, BPTF, FAM20C, ARMC1,
COL4A6, ARHGEF37, GPX3, GPR137B, STX3, BLOC1S4, SSBP4, SRP9, CPEB3, KSR1, XKR4, FNIP2, GABRR2, HOXC13, MARCHF9, RIIAD1, PTGER1, SMCHD1, ASB7, DIPK1A, KLHL11, TAX1BP3, SGMS2, KIF1C, SRP14,
EFCAB14, ADAMTSL4, AQP12A, POPDC3, PHF6, HEATR5A, RXRG, BBS10, PLA2G4C, TMEM254, TMOD2, BAG3, GSX2, DENND1B, ULK2, SCML2, RGS9BP, IGFN1, KCND1, TFE3, FRAS1, LRP12, SLAIN2, SGCB, FOS,
ENTPD3, ANGPTL1, RBP7, SENP6, KANK1, PABIR1, CHRNB1, HERPUD1, ODF2, MC3R, TIMM23B, TMEM74, PNRC2, RAB11FIP4, HOXD3, CYRIB, BLM, NACC2, COL6A2, INMT, PON2, GRID2, VTN, SCG3, TTC23,
RAB9A, WDR27, KLHDC1, RABGAP1L, DNAAF19, TDRD1, ELF3, EPOR, KIAA0930, CCDC28A, EHF, LIPC, CREB3, IL20, MAP3K3, PRR5L, COX19, GJA9, SLITRK6, RHBDF1, SLC6A19, ITPRIPL2, ATRAID, SYT12, HLA-B,
DLK2, FRS3, LTN1, PIERCE1, ZC3H3, CHMP1A, FADD, LRIT1, RPP14, HOXB13, SPC25, SPX, ATRNL1, CAMK2G, CEACAM5, ZBTB25, PURG, TMEM216, RBMS3, SHC2, DGKA, GABRG1, BMP3, PAIP2B, ACER1,
TMEM232, CDK5R1, BRIP1, TLX1, STPG1, TMEM231, ZNF76, MTURN, CAVIN4, VRK3, REXO4, SPC24, PANX2, SLC17A8, PPP4R1, DELE1, HAUS5, BSDC1, VIRMA, PRDM4, LAMTOR5, DUSP13B, NRAS, BAIAP2L2, CIROZ,
RAB11FIP2, ITGB7, AKT3, HOXA1, NFIA, LATS2, SYT15, ARSJ, UHRF1, NAALADL2, LCT, RNF24, PIGP, UBQLN4, NCOA4, AP1AR, CCNT1, MOCS1, SKIL, AIRE, STK39, MDM4, ZNF618, NEUROD1, LSR,
LRCH4, CGAS, PEX5L, BCAR3, SLC46A2, LGALS9, GGA3, USP45, REV3L, FYCO1, UNC93B1, CCAR1, LNX1, POU1F1, CHD6, PHF2, CDC42SE2, PLEKHA3, SNX4, PRDM8, GABRB2, PABPC3, EEA1, HEY2, RPGRIP1L,
TMEM14C, TMEM8B, BOD1, CASP9, LAMA1, MICAL3, CHST2, BFSP2, SCYL3, R3HDM2, COMMD5, USP16, SEMA4D, CA6, CDH5, MSI1, PAX8, CCN1, IFFO2, CIP2A, SHOX2, TEX9, LRWD1, NOP2, TPBG,
DENND3, TAFA2, PRRC1, RHOV, ATP5MF, FOXB2, THBS1, LYST, CNIH3, ZDHHC13, PCNP, ANTKMT, TMEM106B, LRRC8D, CRY2, KIF9, GRIK5, PANX1, KCNJ5, POU6F1, ANKRD33, MPG, CLDN8, RGS3, UCMA,
ARL14, GMIP, KCTD17, SNAPIN, H6PD, TMEM229B, RNF214, APOO, BFSP1, USP38, NRL, DENND4B, PKP4, PLPPR1, SNED1, MGAT5B, GPR156, GCFC2, TPO, ARHGEF2, AMPD1, PJA2, ITM2B, EBAG9, DNPH1,
RTTN, DRC9, LCOR, MGAT4B, SLC26A4, VPS37D, ST3GAL4, ST6GAL2, MGST2, INSYN1, GSC2, GNGT2, CAV1, MYOZ1, ADCY7, SPAM1, CEP44, ZBTB18, PHOSPHO2-KLHL23, FAM241A, ATXN2, SHOX, CENATAC, CCDC97, B4GALNT3,
RHPN1, SORBS3, MCC, B4GALT4, CPXM2, DLK1, SLC1A7, PLA2R1, MSX1, PRICKLE2, PLAU, ARAP2, SLITRK5, TFEC, SSH1, ZNF503, PTPRZ1, KLHL31, TMEM230, GPHA2, ATXN7L3, GNB3, CASTOR1, TBC1D8, SLC27A1,
CTRB2, BAG1, TTC9C, SSBP2, CCDC120, METTL8, LYPD6B, RPAP1, MEX3B, PSMG3, RBBP7, NSG2, PPFIA3, BMP1, KLF13, MAPK8IP2, MX2, MRPL30, TRPV1, TFG, NFATC2, JPT1, SLC6A4, CCN2, ANKRD11,
CPN2, CEP76, FNDC4, WNT3, PARP8, BTBD10, LRRC73, TUBE1, TWF2, TMEM69, GPR151, ATP11A, NUSAP1, CALN1, ST6GALNAC3, ANKRD66, VTCN1, FRMD4A, TNRC6C, SOWAHC, PTH1R, ITGA4, CD180, CACNG5, KIAA1549,
AHR, VWF, CDH6, REPS1, MKKS, SCARF1, COL9A1, ACKR3, CDKN2C, ZMYM2, HELZ2, BMP8B, TNMD, BTG2, RGS1, EZR, PLA2G3, FGF19, VPS13C, TCHP, GPR101, FIRRM, ABLIM2, CD276, CARF,
HBP1, C4B, LRATD2, CABP7, CAPNS1, SETDB1, EPX, DALRD3, SIKE1, SRCIN1, CRYBA2, ERCC6, RUNDC3A, C2orf76, ABL2, IGF1, KIF5C, CRISPLD2, GPC3, FLRT2, PPA2, RPL7L1, UAP1L1, SMN2, ARHGAP44,
SLC6A13, LIPH, SLC67A2, CD164L2, KDF1, CADM4, IGF2BP2, SIGIRR, MATN2, CDH11, CSMD2, BMP5, SYNGR2, MAP4K2, KCND3, ZBTB20, SPG11, PDLIM7, BBIP1, RELL1, SH3D19, FAS, SHISA3, GALNT13, ANKDD1B,
MIS12, STX4, CCND1, TRPC4AP, NTMT2, PRRC2B, EPSTI1, PPP1R9A, USP49, CEP55, CYP2R1, DAB2IP, FBLN5, IRF2BP1, ZNF362, GPRC6A, PDZD4, LRTM2, FAM3A, MFSD2A, CDK2AP1, GAL3ST1, REXO1, LHX4, TF,
VASH1, CLIP2, P4HTM, MYCBPAP, FAM32A, CDT1, STEAP3, LOC101060301, AKR1B1, SYT9, KLF8, TWIST1, GOLT1A, RNF8, ZAP70, MATCAP2, USH2A, GPR37, CFD, SMIM8, CYP4F2, ZNF821, TC2N, RFX7, NXPH1,
AFAP1L2, PARVG, SYPL1, ZMIZ1, ERRFI1, PELI3, PTGES, PHOX2B, ZFHX4, FGF20, EVX1, CDADC1, B3GNT7, DCAF17, FAM89B, SPECC1L, SNX20, PSPC1, NTRK3, TCN2, VAT1, NDUFB3, RHOBTB1, SDF2L1, SERPINE3,
CABP5, LOC102724428, PDLIM1, FBXO40, ARHGAP28, SPEF2, NEU1, HES5, HIVEP2, LIMD1, EVA1C, DEXI, NBR1, NCAPG2, ESPN, JADE1, GATA5, GSC, ANGPTL7, PLAT, NFAT5, CPXM1, NBAS, COMMD10, PRKD1,
SIAH2, PRDM12, GTPBP8, RDH5, B2M, RNF224, MFNG, CREBBP, DEF6, GBP6, LYPD6, SGIP1, SGCE, PCNX2, FNDC5, OIT3, CAPRIN1, MSMP, DUSP2, CRYBA4, ZAR1L, IL21R, PKP3, ATF7, GEMIN5,
GAL3ST2, ZFYVE27, NELL2, TFB2M, MAP3K2, CEMIP2, ECRG4, TBC1D5, SLIT3, N4BP3, DAZ2, SMARCD2, NLRC5, PLK2, DSC1, CLDN4, FBXL5, CDH15, TMEM128, PIK3CB, IRF2BP2, GCKR, CELSR3, SOBP, PRDM6,
PRELP, RSBN1, MGAT4A, ZNF208, TMEM170B, NKRF, VMA12, DNAI7, STMN2, THAP12, ZBTB11, RXRB, PAGR1, IL17D, HLA-A, PLXNA4, RD3L, PSMB9, ZCCHC2, ZNF827, ZSWIM6, PAQR6, CD9, PTGES3, TMEM263,
ARHGAP6, HSF2BP, HAPLN2, TEX10, TSNAXIP1, CEP290, KLHDC7A, TOP6BL, PAX7, PWWP2A, STXBP4, TGFB1, KLHDC2, RP11-680F20.6, CXCL14, POPDC2, BIRC5, AP5S1, HES2, SOST, SEMA6A, HRH1, MRAP2, RASGRP1, CRAMP1,
CHRNA9, ETV1, FOXO4, RETREG2, MYF5, SIGLEC15, IKBKB, ZDHHC21, KCNG3, COPS7A, DEDD2, KCNJ3, ARL9, TSEN2, HTT, MDFI, CH25H, SLC16A5, ZBTB44, DNM3, KCNJ18, CPT1A, ZIC1, FAM151A, TFDP2,
SOCS7, PPM1D, CACNA2D2, PRDM14, PEDS1, GDNF, KIAA1549L, GBX1, IKBKG, LOC100129924, CTHRC1, PPP1R14B, HEY1, CYP7B1, SHF, TOPBP1, PLTP, HAUS1, TMC6, SPTSSA, JAKMIP1, ANP32B, FASTKD4, TNFAIP3, JPT2,
TMEM160, MGAT4C, EGLN1, WDFY4, MAFG, KIAA0319L, TAPBPL, WWP2, IER3IP1, COL14A1, TTLL2, SLC7A6OS, AARS2, MBOAT1, DYRK3, HOMER3, RTN4RL1, ARL15, TULP4, TIRAP, SAMD5, YWHAQ, PTPN23, TMEM182, ZNF365,
COX5B, MEA1, CHODL, SRGAP3, LAMA4, VDAC1, CRYGD, EVX2, PLLP, EPHA7, MEOX2, CCDC152, DACT1, GPR174, PSTK, SELP, PARP14, CDCA7L, LGALS8, LRRC20, ST3GAL2, PNMT, NSUN3, KBTBD3, USP25,
ADAD1, KIRREL3, CCDC3, THBS2, BARX1, PLAAT4, MCHR1, GPR18, CRYBB2, ROCK1, ZBTB39, TFDP1, BAZ2B, COL12A1, USP37, NKX2-6, IGFLR1, LRRC75B, DYRK1B, GEMIN8, ATF3, TUBD1, DECR1, PLOD2, MCRIP1,
SEC24D, PDGFC, MINAR1, IL6ST, FKBP1A, TNNT1, CFAP36, MRPL53, GPRC5B, CCNO, TM4SF19, CSMD3, DENND1C, MAPK13, RRH, STEAP2, IGSF3, CEP85, MIA, PLK3, TFPI, CTTNBP2, EXOC6, SALL1, CSHL1,
CNOT6, GADD45G, HIC1, P2RX7, EFCAB11, CCDC180, RAPGEF5, ST8SIA1, TARDBP, FAM110B, PCDH20, SLITRK1, RILPL2, LRFN5, PLA2G1B, ZFHX3, TDRD5, ZBTB7A, TPMT, ANKRD10, WBP1L, QRFPR, CHD8, PROC, BRD8,
EPHB3, OPN1SW, AIF1L, CENPN, PVALB, PTGER2, FBXL17, JAK2, ELMO3, RARG, ANKRD22, DNHD1, LRRC14B, MXD4, MTDH, CARD9, EPS8, PALMD, IGF2, DMWD, GDF7, DOK1, IFT22, FLI1, RBPMS2,
RWDD2B, SIX4, RAB38, OS9, ACOT7, IGFBP5, SP6, ASPNAT, DLL4, GPR39, KCTD7, TOX2, LAGE3, PSME1, XPNPEP2, MEF2A, DLG3, LRFN4, IL17RA, BSN, IGFBP2, NID2, TMEM196, RUNX1, CFAP92,
JAKMIP3, CHL1, NET1, B4GALT1, GEMIN4, HIPK2, CASP1, HOXC12, PDK2, TAP2, TUFT1, ACKR4, COL5A2, OSTM1, TMEM250, NIPA1, NFATC3, AK9, TMEM198, TMEM266, SAMSN1, ADAMTS18, DIPK1B, NKX6-1, SLIT1,
RAP1GAP2, ESM1, THSD4, C1orf52, PEX11A, SMAD5, CD274, TMEM132D, DENND2A, WT1, TMCC3, WWTR1, ISL2, XTBD1, GIGYF1, ASB15, IGDCC4, KLC4, SLA, ARK2N, CENPM, EBI3, PPP2R2A, VSTM2A, MCOLN1,
CSRNP3, LRIG1, POU2AF2, KNTC1, ZWILCH, FOXJ3, TCAP, MVB12A, BNIP2, COX16, LYN, GLIS1, GJB6, TIPE1, TKT, SOX10, SERPINA1, CARMIL2, NCOR2, HNRNPAB, ENO3, SCOC, DNAJC5B, HNMT, CCM2,
OSR1, LYRM9, UNC5D, PRRG2, P2RX4, GRAMD1C, NPBWR2, PROK1, FLT1, YAP1, FGF17, HSPA4L, CCDC18, APOB, CCNF, CLOCK, SHARPIN, DKK3, IQSEC3, MID1IP1, ZNF654, FRMD4B, SEMA6D, GATA6, AQP12B,
VHL, HIP1R, GPR157, FAM111A, KCTD1, TTC12, SLC2A2, BMP2K, CMSS1, ACTN1, CFAP77, ARL4D, MARCHF4, NR2C1, TPPP3, OXGR1, PHF21A, GCNT7, PALM2AKAP2, ZBTB49, ZNF432, MAPK8IP3, IKZF4, DNAAF9, CHADL,
DGCR6, MARVELD2, RND3, SPICE1, LMF1, UNC13B, CDK15, SLC38A2, TFR2, MCOLN2, ANKRD46, CYP8B1, PHLDA3, CCDC77, GNGT1, GPR4, NT5C1A, RPS6KA2, GABRA5, HORMAD1, HSPB8, POLR3G, TAF7, CRISPLD1, PANX3,
IGF2R, SACK1A, PRDX1, MEF2B, TCTN2, ATXN2L, ZNF703, SIAE, DCP2, TBX20, KLHL35, SORBS2, EOMES, PURA, CMIP, URB2, FSD1, DOLK, LPL, RGS7BP, GPER1, CYP19A1, TAL1, NRG3, TTL,
FANCC, DUSP23, ELFN1, TP53BP2, MAP4K5, BCL11A, SDC2, TMEM151B, MINDY1, MYOC, TRPC7, FAM53B, ARHGDIB, NUCB1, TBX18, STX2, SORCS3, CDH8, SAMD10, ODAD3, BMAL2, PTP4A3, TSHB, KLHL7, NHERF4,
GNAZ, THSD7A, ADAD2, CLNS1A, NSMCE2, NEK9, TACC3, VMA22, AIMP2, MCHR2, EDN1, THBS4, RBM28, JUND, RIMKLB, CCSER1, KCNJ9, PHKG1, TFEB, URB1, POLR3D, OLFML2B, EAF1, TFAP2D, GSDME,
ANKAR, SH2D1B, TNNC1, DLX3, LRRC3, UCN3, GATD3, ITGB3, WSB1, INO80D, TMEM178A, POLI, STAT4, HCN2, SH3KBP1, FBXO6, GATA1, SLC38A7, IL1R1, PCGF1, MLXIP, TRIM59, TAS1R1, NFE2L2, YTHDC1,
P3H1, PRR5, SAP30BP, TMC2, ROPN1L, FOXQ1, RAP1GAP, TMEM201, RAMP1, JADE2, TAX1BP1, MARCHF2, HAPSTR1, PBX3, PRSS12, RND1, C5orf24, MYT1, PPM1E, SS18L2, SLC34A2, ZMYND19, BCAM, UBALD1, CRPPA,
FOXC1, ZNF687, ATP1B3, EPB41L4B, USP21, BTG4, BOC, TIAM2, TAOK2, NLGN1, LRRC24, SCN3B, ANO3, LOC100132731, KLHL30, ADGRL3, ARHGEF3, DNAJC4, TXNDC15, FAM177A1, NKX3-1, CCPG1, ASB6, RAB31, MTFR1,
SPI1, ARHGAP25, BRPF3, ADGB, ATCAY, PSMB10, CEP350, GABRP, MRPS11, SLC6A3, TNR, C6orf62, ATP1A1, CPEB2, YAE1, KCNAB3, MTSS2, RENBP, ITCH, GEM, SMAP1, THEMIS, SRA1, CHST10, C1QTNF6,
GPNMB, CCNL1, BRF2, NXN, DMTN, RNF146, CLDN22, OPRM1, HIGD1A, CCDC125, OBSL1, LCK, DOK4, GPR171, HSPA14, MYL3, TPM3, P3H2, PTPRS, GNG12, KCNK5, EAF2, OPN3, CALHM3, RANBP10,
POU4F1, RGS12, AGBL5, NOL11, CMTM7, NMU, APC, MYL4, GATA3, MOV10L1, APBB2, DUSP6, SIX3, AGBL2, KCNK18, AP2B1, SNAPC1, DIPK2A, DMXL1, EMILIN2, KCNK16, SLC29A3, RGSL1, EYA3, STPG4,
MAD2L1BP, CNKSR1, GPATCH1, OGFRL1, PTBP3, MICU2, SH3TC1, VAMP4, FAM110A, PTPRN, CARD19, ZNRD2, GAREM2, PRPH2, LZTS2, TPD52L1, NKX2-5, CUX1, GAS7, S100A1, TRMT10B, SH2D5, SPHKAP, NRN1, PCDH19,
PLEKHA1, MAST3, ACADL, KIF20B, TRAF3, TMEM244, RNF182, BRSK1, SAMD4A, FMC1, RBM41, SH2B3, USP11, BLOC1S6, ST6GALNAC2, TCEANC, KIF21B, INTS12, MAST1, TMEM51, PAX2, SRPX2, INPP5K, CYBC1, FGFBP2,
GALNT14, DYNLT2B, STARD4, R3HDM1, KCNG1, FEM1A, YTHDF2, MPRIP, CSTB, HOXC8, PCDH12, PELI1, SNTB2, KCNV2, RSPO3, BSPRY, TSKU, TERF1, KCNV1, GTF2A1, RNPS1, MRPS31, RCBTB2, EYS, ENC1,
VAMP8, HDAC5, COLEC11, ASB13, NEDD9, CAMSAP1, PTPRU, OVOL1, POMK, SCAMP3, QKI, THUMPD2, IER5L, COL9A2, MAP3K20, AAMDC, ZNF410, ITGA1, RSPO1, PAX3, ADAMTS6, DTX4, NKAIN1, FASTKD2, TRIM2,
FAM168B, AANAT, SOX9, FOXN3, KRTCAP3, HEPACAM, SS18, OCLN, FOSL1, DZIP1L, CHCHD7, VSNL1, ITGA11, HAUS7, FLT4, BSCL2, EML6, LCORL, RPP25, FBXO4, MSL2, CXCR3, DYNC1LI1, C1orf226, SGPP2,
ZNF326, FGD3, NME4, FOSL2, SYT6, EML5, MYL2, TRMT2B, TPCN1, DLC1, COL6A3, LRRK1, MMS22L, CYB561D2, HMGN3, EMB, ARRDC3, RNF114, F3, PDE6C, KBTBD2, RCOR2, ERBIN, SASS6, RCVRN,
MTMR7, HIVEP3, HOOK1, ISM1, GHRHR, THNSL1, TSC1, EFCAB6, EPAS1, CSPP1, PXN, BCL6, PHLDB2, SLK, KBTBD12, MAIP1, RTP3, CAPG, LINGO1, KCNH2, RAB27B, CFAP410, SELENOK, CDHR2, CEP15,
RNF208, FOXJ1, TET3, SOX2, CELA2A, AMOT, PID1, PREX1, NPAT, ZRSR2, DEDD, PIGH, BAIAP2L1, CCDC90B, USP31, DHRS3, TRIM67, TUT4, RNF175, ARMC5, RTN4RL2, SAMD4B, CCDC59, ZC3H12B, TMEM209,
BAHCC1, JMJD1C, ZBTB8A, VWA1, CNTFR, CRLF1, LINS1, RBMS2, DLGAP2, MYO1G, PET100, SEPTIN10, SHTN1, BAZ1A, GUCA1A, PUM1, HYAL2, UEVLD, HJV, BHMT, TM4SF4, PATJ, ASB5, PCNX4, CHST12,
MARCO, TBC1D22A, SAG, RBM46, CAMSAP3, PPP1R12A, NME8, EXOC3L1, GRPEL2, ZDHHC8, NOXRED1, LMO7, GPR75, TRPM4, DIP2B, EFNA5, PARD6A, TAF4B, BMERB1, FETUB, YDJC, LYRM7, TECTB, ASAP2, DACH1,
PIEZO1, CDV3, ZBTB21, HAUS4, COA3, SEMA6B, PMS1, CLDND1, HEATR4, ADAM15, GRIN2C, SUPT3H, MMP24, TPCN2, SLC5A5, PARP6, BRINP3, LRRC8C, SZRD1, ZNF366, TGFBR3, ENOX2, CHST3, ADAM33, NAA15,
ARHGAP10, SPRTN, DENND10, PRDM15, TAGLN, MECOM, KDELR3, RALGDS, CEP131, MDH1B, HACE1, MCF2L, ARHGEF12, SLC22A16, DAB1, CFAP54, ABCB11, RRP1B, ARID1A, SPINT1, OGDHL, ZNRF2, POT1, MAZ, GREB1L,
FOXN1, PLXNB3, TMEM243, LBH, ADORA3, ZC3H7A, IQGAP1, WDR31, RND2, FANCB, GALNT8, ARID3A, C19orf67, TSPAN18, PLA1A, SLC7A11, RUFY3, RBM26, ZHX2, COMMD3, GRM5, LIN54, GPRC5C, CARD11, TRIM44,
C1orf198, FOXA3, FAM135B, SLC38A8, GPR82, CCDC150, TM4SF5, ATP5IF1, KCTD16, LRRC38, ADD2, SVOPL, CNGA2, BEND3, UCK1, PCSK7, GRM6, ULK1, INO80E, CSDC2, ZIC2, CTXN2, SERPINA10, RIPOR3, DCP1A,
E2F6, DSE, SH3GL1, ARID2, AICDA, SLTM, ANAPC13, VSTM2L, CAPN10, GREB1, CHPT1, CTRL, MEX3A, ACKR5, PTPRK, ANAPC16, HOXC4, DYNLT5, RBP3, POMP, GRID1, ZNF217, SLC12A6, COL13A1, SHCBP1,
PCGF5, HSPBAP1, TMEM74B, ANTXR1, HPCA, ZFAND4, CNOT4, NCAPH2, CABP2, ARHGAP5, CDCA8, ACBD3, SELENON, DHRS7C, ITSN2, TIMM10B, SLC4A5, RORA, TMEM44, CGRRF1, PPP1R11, CREB5, ALKBH2, SEMA3F, CFAP210,
FHL3, SPARC, ILF3, IGSF8, PRAF2, TG, MACIR, PCLO, SETD5, AFAP1, COXFA4L2, NCAM2, JADE3, NPTN, AGTRAP, ENTPD2, DHX30, XRRA1, PATZ1, HMMR, RGPD4, PPP2R2B, TCAF2, PDE6A, USP24,
CGNL1, MRPS18B, OFCC1, P2RY1, CHPF2, IQCE, TLR1, CCDC92, ADGRG4, PCDHAC2, SACK1F, MYT1L, GATD1, ZFYVE16, CNTLN, TGM2, ZBTB5, KLHDC8A, OPTN, ST6GAL1, FBXL18, DCAF4, ATF1, CEBPA, TBATA,
THEM4, GPC1, MTIF3, MARK1, N4BP1, HSD3B7, DYNLT4, STYXL1, EIF4H, NUGGC, CALB2, PRRG4, GNL3, OLIG1, ADORA2A, SPATA13, FGF13, CRYGN, SNX5, JAM3, HIGD2A, PLEKHG4, PPDPF, PRPSAP1, NHSL2,
GADD45A, PAX1, ASB12, STX11, TOR2A, MEX3D, RGS8, EPB41L5, HABP4, EZH1, FHIP1A, TENM1, SPAG17, OVCH1, KCNJ10, AFF4, MEP1A, GPR12, VCL, DTD2, DLX5, MFRP, DAGLA, TRHDE, CCR2,
HTRA1, PTCHD4, WNT9A, SSC4D, CBLB, HLX, STAC, TRIM65, METTL27, RP2, PLAC8L1, TRIM36, PCDH1, PKNOX2, XPO6, TEX47, CNKSR2, DBX1, LHB, ERAP1, CSTF2, AP5M1, AKAP17A, CLDN12, CACNA1E,
LRBA, PKD1L2, CREBRF, CEMIP, GORAB, CACNA1A, CFAP65, AGR2, TXNDC16, AMPD3, KCNH5, RUSC2, NOP16, LRRC42, NWD1, C1QTNF2, EPHA5, ZNF408, OMP, MERTK, SAXO6, CLIC3, SCTR, BMP6, ATL3
